enriched in activated dendritic cells (II) (M165)
Homo sapiens, Blood transcription modules (Li and others, 2014)

Genes (35):
HESX1, CSF2RB, IFIT2, MX2, RSAD2, RBM47, PRKAR2B, TNFAIP6, SIGLEC1, FAM20C, BCL2A1, ST3GAL6, IFIT1, CCL8, HLX, SERPING1, CCL20, ATF3, DOCK4, CXCL11, IFI27, PARP9, IL18, IFIT3, PDGFC,
PRRG4, DSE, LAMP3, HERC5, IFNGR2, IFIH1, MGST1, PDGFRL, DAPK1, CSF2RA
